Organism: Drosophila melanogaster
Source: FlyEnrichr library GO Biological Process GeneRIF Predicted zscore
Set type: genes predicted for the term from their co-expression with genes already linked to it

Genes (11):
BubR1 Chro drosha egg gro Hmr Ino80 Prp40 pzg tgo XNP

Gene set: RNA polymerase II preinitiation complex assembly (GO:0051123)
